increased anal adenocarcinoma incidence
Mus musculus, Mouse Genome Informatics, Mammalian Phenotype annotations of single-gene genotypes

higher than normal incidence of a malignant neoplasm of epithelial cells in the anal canal

Identifier: MP:0009316
Parent terms: is a increased large intestine adenocarcinoma incidence

Genes whose perturbation gives this phenotype (1):
- Tgfb1 (transforming growth factor, beta 1): Tgfb1<tm1Rif>/Tgfb1<tm1Rif> PMID:19022904
